diacylglycerol O-acyltransferase activity
Rattus norvegicus, Gene Ontology annotations

Catalysis of the reaction: acyl-CoA + 1,2-diacylglycerol = CoA + triacylglycerol.

Identifier: GO:0004144
Parent terms: is a acylglycerol O-acyltransferase activity
Aspect: molecular function
Evidence codes: IBA biological aspect of ancestor; IDA direct assay; IEA electronic annotation; ISO sequence orthology; ISS sequence or structural similarity

Genes annotated directly (7):
- Tmem68 (transmembrane protein 68): enables, ISO
- Mogat1 (monoacylglycerol O-acyltransferase 1): enables, IBA; ISO
- Mogat2 (monoacylglycerol O-acyltransferase 2): enables, IBA
- Mogat3 (monoacylglycerol O-acyltransferase 3): enables, IBA; ISO
- Dgat2l6 (diacylglycerol O-acyltransferase 2-like 6): enables, ISO
- Dgat2 (diacylglycerol O-acyltransferase 2): enables, IDA PMID:12235188; IEA; ISS; IBA; 1 more
- Dgat1 (diacylglycerol O-acyltransferase 1): enables, IDA PMID:12193544; IDA PMID:14596837; IEA; ISS; 2 more
